Gene list: sulfate transport (GO:0008272)
Species: Drosophila melanogaster
Database: FlyEnrichr library GO Biological Process GeneRIF Predicted zscore
Set type: genes predicted for the term from their co-expression with genes already linked to it

Genes (82):
- fz2 (frizzled 2)
- ci (cubitus interruptus)
- sano (serrano)
- Inx2 (Innexin 2)
- Dll (Distal-less)
- Nrx-IV (Neurexin IV)
- Cad96Ca (Cadherin 96Ca)
- mav (maverick)
- en (engrailed)
- CtBP (C-terminal Binding Protein)
- Sema2b (Semaphorin 2b)
- ogre (optic ganglion reduced)
- pk (prickle)
- ab (abrupt)
- Eph (Eph receptor tyrosine kinase)
- Tollo (tollo)
- Dlish (Dachs ligand with SH3s)
- shg (shotgun)
- sinu (sinuous)
- fz (frizzled)
- ft (fat)
- tkv (thickveins)
- bowl (brother of odd with entrails limited)
- salm (spalt major)
- heph (hephaestus)
- Psi (P-element somatic inhibitor)
- dally (division abnormally delayed)
- eyg (eyegone)
- ths (thisbe)
- ara (araucan)
- Toll-7 (Toll-7)
- B-H1 (BarH1)
- Cad99C (Cadherin 99C)
- wnd (wallenda)
- nkd (naked cuticle)
- esn (espinas)
- rols (rolling pebbles)
- ed (echinoid)
- ds (dachsous)
- sas (stranded at second)
- exd (extradenticle)
- emc (extra macrochaetae)
- wg (wingless)
- ec (echinus)
- GILT1 (Gamma-interferon-inducible lysosomal thiol reductase 1)
- hid (head involution defective)
- mirr (mirror)
- Dad (Daughters against dpp)
- knk (knickkopf)
- Gli (Gliotactin)
- noc (no ocelli)
- Wnt5 (Wnt oncogene analog 5)
- Fas3 (Fasciclin 3)
- EcR (Ecdysone receptor)
- hbs (hibris)
- fng (fringe)
- uif (uninflatable)
- Sxl (Sex lethal)
- 18w (18 wheeler)
- drl (derailed)
- Egfr (Epidermal growth factor receptor)
- Nrg (Neuroglian)
- vari (varicose)
- PlexB (Plexin B)
- Cirl (Calcium-independent receptor for alpha-latrotoxin)
- ihog (interference hedgehog)
- Ephrin (ephrin)
- bou (boudin)
- AGO1 (Argonaute-1)
- Inx3 (Innexin 3)
- trn (tartan)
- grn (grain)
- wit (wishful thinking)
- TBPH (TAR DNA-binding protein-43 homolog)
- numb (numb)
- fj (four-jointed)
- grh (grainy head)
- mth (methuselah)
- kkv (krotzkopf verkehrt)
- Cip4 (Cdc42-interacting protein 4)
- Ser (Serrate)
- aPKC (atypical protein kinase C)
